Organism: Mus musculus
Source: miEAA, miRWalk Pathways mature

microRNAs (34):
mmu-miR-103-3p, mmu-miR-26a-5p, mmu-miR-7b-5p, mmu-let-7b-5p, mmu-miR-1a-3p, mmu-miR-15a-5p, mmu-miR-451a, mmu-mir-132, mmu-miR-124-3p, mmu-miR-340-5p, mmu-miR-19b-3p, mmu-miR-134-5p, mmu-miR-301b-3p, mmu-miR-758-3p, mmu-miR-132-3p, mmu-miR-128-3p, mmu-miR-362-5p, mmu-miR-122-5p, mmu-miR-30e-5p, mmu-miR-27b-3p, mmu-let-7d-5p, mmu-miR-223-3p, mmu-miR-34b-5p, mmu-miR-149-5p, mmu-miR-541-5p,
mmu-miR-136-5p, mmu-miR-297a-5p, mmu-miR-24-3p, mmu-miR-425-5p, mmu-miR-142a-3p, mmu-miR-9-5p, mmu-miR-324-3p, mmu-miR-181a-5p, mmu-miR-17-5p

microRNA set: P00026 Heterotrimeric G protein signaling pathway Gi alpha and Gs alpha mediated pathway
